Phenotype: Reduced aspartoacylase activity in cultured fibroblasts
Species: Homo sapiens
Database: Human Phenotype Ontology gene annotations
Description: Activity of aspartoacylase below the lower limit of normal in cultured fibroblasts. Aspartoacylase (EC 3.5.1.15), also called aminoacylase-2, is an enzyme that hydrolyzes N-acetyl-L-aspartic acid (NAA) to aspartate and acetate.
Identifier: HP:6000354
Parent terms: is a Abnormal enzyme activity in cultured fibroblasts

Genes with this phenotype in their diseases (1):
- ASPA (aspartoacylase): Canavan disease (OMIM:271900, 22/22)
